Transcription factor: EGR4 (early growth response 4)
Species: Homo sapiens
Database: ChEA3 tissue library, muscle
Content: genes co-expressed with the factor in samples of this tissue

Co-expressed genes (300):
DUSP2, NPW, IL11, F8A2, RP11-566K11.2, KRT17, RPE65, DLX2, GARIN1B, TRAV8-1, ISLR, TLR7, TGFB1, KRT9, PRRX2, CRLF1, SLC17A9, UCN2, SPRR2D, ITGA5, GP5, KLK12, RP5-837M10.1, NPAS4, KRT16P5,
RNF39, STRA6, SFN, GJA8, ODAPH, SH2D2A, IL20, SPHK1, CILP2, SNAI1, PROK1, RTL3, KRTAP4-8, TMEM59L, THEM7P, KRT16P4, SPINK6, RP11-166N6.1, KRT16, KRT16P6, KRT14, SPINT1, EGR2, LRRC15, KRT6B,
STATH, ASTL, PKP3, IGFL2, RP1-34B20.4, GPAA1, KRT6C, CCDC184, CLCF1, PTHLH, PITX1, CA7, CTU1, NXPE2, ISLR2, KRT16P3, LYPD3, RNF225, GOLGA8EP, SH3BGRL3, SACK1G, METRN, YRDC, TSKU, IER2,
RP11-126O22.7, NPPC, BCL3, FOXC2, NKX1-1, SLC25A1P1, TYMP, SLC35A2, AC018755.16, TIFAB, DLK1, SPRR1A, ALG3, ARHGEF19, AMTN, CBARP, SMAD7, KRT16P2, CD276, GPX5, MARK2P9, KRT6A, GJB3, VASN, SPMAP1,
LAMB3, SPRR1B, TEKTL1, CLDN4, MIER2, MBOAT7, CREB3L1, KCNG1, RP11-432M8.6, SCARF2, AF131216.1, CTD-2008P7.6, GJB5, BOLA3P2, NKD2, SLC52A2, ZNF804A, TMEM184B, GATA2, CCL3, IGLV8OR8-1, LAMP5, RP11-293G6__B.8, RP13-128O4.3, COL1A1,
CCN1, TIMP3, ELK1P1, IER3, BDKRB1, CARMIL2, CNFN, OPTC, OR2M7, LMF2, FURIN, PRAF2, SLC25A22, GALR2, PRR7, PEDS1, CABYR, ZBED2, FOSL1, PHLDA2, TACSTD2, CSRNP1, AADAC, ABC13-47488600E17.1, AC138647.1,
OR9S24P, CCN2, MFAP2, IMPDH1, GRIN2D, REEP4, PANX3, YIF1B, CHPF, RARRES2P5, DUOXA1, TNFRSF18, KRT17P3, RELB, FGF3, AC013268.4, TMEM238, ZSWIM4, FOXD1, MYADM, SAMD11, SPACA4, KRT16P1, SPRR2E, FFAR3,
OR7E91P, GIPC3, AC005077.14, RP11-126O22.3, ADAM19, BSCL2, P3H1, AQP1, JUNB, KLHL17, LRRC8A, BSPH1, LRP11, F3, RP11-701B6.1, BNIP3P32, TRAV5, YIF1A, RP11-550F7.1, BSX, KLK14, PTGER1, P3H4, KANK4, MMP12,
SOX15, APCDD1L, GARIN5B, RCE1, UGT2A2, RP11-126O22.11, EGR3, EFCAB8, LEMD2, SHB, SLC46A2, PRSS3, TDO2, FXYD5, HM13, TSPO, TUBB2A, Z84721.4, B3GALT6, FREY1, PLPP4, ADAT3, SRM, MFSD12, GJB2,
PLOD3, LMNTD1, CSMD2, ATP13A1, CLDN17, PIEZO1, TRPV4, FNDC11, SLC10A3, NCLN, PLK3, DGAT2L7P, STX1A, TPBG, TMEM54, LGALS9C, OR10B1P, GPR42, RBMY1F, TGIF2P1, ACTA2, LOC440461, PIGO, IGFBP1, TAF10,
MAP1S, ID3, PCNX3, VWA3B, USP24P1, PDLIM4, STXBP6, CDH16, CNOT6LP1, NECTIN4, SAPCD2P4, TBX22, RBBP8NL, MSX1, TTYH3, SLC2A6, NR4A1, SPOCD1, XYLT1, RGS19, RP4-668E10.3, PLXNA3, LDLR, ACOX3, CYP2S1,
DIRAS3, PROZ, SCO2, TBC1D10A, SLC22A14, LCE4A, SHISA5, RAVER1, KCTD11, MPC1L, HYAL2, SERTAD1, TAFA5, C11orf24, TFAP2A, SLC7A5, PUSL1, LAMC2, GLI2, SOWAHC, SLC35C1, GOLGA8DP, TICAM1, C11orf91, C1orf159
